Organism: Rattus norvegicus
Source: Gene Ontology annotations
Aspect: biological process
Evidence codes: ISO sequence orthology

Genes annotated directly (1):
- Nav2 (neuron navigator 2): acts upstream of or within, ISO

Further genes annotated to more specific terms (4):
- Hoxa3 (homeobox A3)
- Hoxb3 (homeo box B3)
- Hoxd3 (homeo box D3)
- Plxna4 (plexin A4)

GO term: glossopharyngeal nerve development
Various sensory and motor branches of the glossopharyngeal nerve supply nerve connections to the pharynx and back of the tongue. The branchial motor component contains motor fibers that innervate muscles that elevate the pharynx and larynx, and the tympanic branch supplies parasympathetic fibers to the otic ganglion.
Identifier: GO:0021563
Synonyms: cranial nerve 9 development; cranial nerve IX development
Parent terms: is a cranial nerve development
Child terms with annotated genes: glossopharyngeal nerve morphogenesis (4)
